Gene set: PCDHA9
Species: Homo sapiens
Database: Harmonizome dataset Pathway Commons Protein-Protein Interactions
Description: protocadherin alpha 9. This gene is a member of the protocadherin alpha gene cluster, one of three related gene clusters tandemly linked on chromosome five that demonstrate an unusual genomic organization similar to that of B-cell and T-cell receptor gene clusters. The alpha gene cluster is composed of 15 cadherin superfamily genes related to the mouse CNR genes and consists of 13 highly similar and 2 more distantly related coding sequences. The tandem array of 15 N-terminal exons, or variable exons, are followed by downstream C-terminal exons, or constant exons, which are shared by all genes in the cluster. The large, uninterrupted N-terminal exons each encode six cadherin ectodomains while the C-terminal exons encode the cytoplasmic domain. These neural cadherin-like cell adhesion proteins are integral plasma membrane proteins that most likely play a critical role in the establishment and function of specific cell-cell connections in the brain. Alternative splicing has been observed and additional variants have been suggested but their full-length nature has yet to be determined. [provided by RefSeq, Jul 2008] (NCBI Entrez Gene Database, 9752)
Link: http://www.ncbi.nlm.nih.gov/gene/9752
Set type: interacting protein
Association: protein-protein associations from low-throughput or high-throughput protein-protein interaction data
Measurement: association by data aggregation

Genes (14):
- CRK (CRK proto-oncogene, adaptor protein)
- CSNK2A1 (casein kinase 2 alpha 1)
- CSNK2A2 (casein kinase 2 alpha 2)
- CSNK2B (casein kinase 2 beta)
- CTNND1 (catenin delta 1)
- CTNND2 (catenin delta 2)
- EGFR (epidermal growth factor receptor)
- ERBB2 (erb-b2 receptor tyrosine kinase 2)
- ERBB3 (erb-b2 receptor tyrosine kinase 3)
- ERBB4 (erb-b2 receptor tyrosine kinase 4)
- FER (FER tyrosine kinase)
- FYN (FYN proto-oncogene, Src family tyrosine kinase)
- PTPN1 (protein tyrosine phosphatase non-receptor type 1)
- SRC (SRC proto-oncogene, non-receptor tyrosine kinase)
